# Phagocytes, NA

Organism: Mus musculus
Source: singleCellBase
Tissue: NA

Markers, PMID 31723262 (4):
- Fyb1 (FYN binding protein 1)
- Cx3cr1 (C-X3-C motif chemokine receptor 1)
- Hck (Hck proto-oncogene, Src family tyrosine kinase)
- Ptprc (protein tyrosine phosphatase receptor type C)

Markers, PMID 31723262 (4):
- Hck (Hck proto-oncogene, Src family tyrosine kinase)
- Cx3cr1 (C-X3-C motif chemokine receptor 1)
- Fyb1 (FYN binding protein 1)
- Ptprc (protein tyrosine phosphatase receptor type C)

Papers: Activity of caspase-8 determines plasticity between cell death pathways
